Organism: Danio rerio
Source: Alliance of Genome Resources disease annotations
Further genes annotated only to more specific terms: 354
Evidence codes: IC inferred by curator; IEA electronic annotation; TAS traceable author statement

Associated genes (138):
- bhmt (betaine--homocysteine S-methyltransferase): implicated via orthology, IEA based on BHMT2 (Hsa)
- rpl13 (ribosomal protein L13): implicated via orthology, IEA based on RpL13 (Dme)
- abl1 (ABL proto-oncogene 1, non-receptor tyrosine kinase): implicated via orthology, IEA based on ABL1 (Hsa)
- tmem260 (transmembrane protein 260): implicated via orthology, IEA based on TMEM260 (Hsa)
- ube2a (ubiquitin-conjugating enzyme E2A (RAD6 homolog)): implicated via orthology, IEA based on Ubc6 (Dme)
- igfn1.4 (immunoglobulin like and fibronectin type III domain containing 1, tandem duplicate 4): implicated via orthology, IEA based on MnM (Dme)
- foxj1b (forkhead box J1b): implicated via orthology, IEA based on Foxj1 (Mmu)
- rpl14 (ribosomal protein L14): implicated via orthology, IEA based on RpL14 (Dme)
- rereb (arginine-glutamic acid dipeptide (RE) repeats b): implicated via orthology, IEA based on RERE (Hsa)
- gdf3 (growth differentiation factor 3): implicated via orthology, IEA based on GDF1 (Hsa)
- psmd7 (proteasome 26S subunit, non-ATPase 7): implicated via orthology, IEA based on Rpn8 (Dme)
- tbx20 (T-box transcription factor 20): implicated via orthology, IEA based on TBX20 (Hsa); IEA based on H15 (Dme), mid (Dme) | marker via orthology, IEA based on TBX20 (Hsa)
- rerea (arginine-glutamic acid dipeptide (RE) repeats a): implicated via orthology, IEA based on RERE (Hsa)
- tkta (transketolase a): implicated via orthology, IEA based on TKT (Hsa)
- gpx3 (glutathione peroxidase 3): implicated via orthology, IEA based on GPX3 (Hsa)
- sap130a (Sin3A associated protein 130 a): implicated via orthology, IEA based on Sap130 (Mmu)
- chd9 (chromodomain helicase DNA binding protein 9): implicated via orthology, IEA based on kis (Dme)
- nkx2-5 (NK2 homeobox 5): implicated via orthology, IEA based on NKX2-5 (Hsa), Nkx2-5 (Mmu), tin (Dme)
- nkx2.7 (NK2 transcription factor related 7): implicated via orthology, IEA based on NKX2-6 (Hsa)
- notch1b (notch receptor 1b): implicated via orthology, IEA based on NOTCH1 (Hsa)
- kif1ab (kinesin family member 1Ab): implicated via orthology, IEA based on Kif1a (Mmu)
- rxrab (retinoid x receptor, alpha b): implicated via orthology, IEA based on Rxra (Mmu)
- ifngr2 (interferon gamma receptor 2): implicated via orthology, IEA based on IFNGR2 (Hsa)
- sona (SON DNA and RNA binding protein a): implicated via orthology, IEA based on Son (Dme)
- irx1b (iroquois homeobox 1b): implicated via orthology, IEA based on IRX1 (Hsa)
- sp4 (sp4 transcription factor): implicated via orthology, IEA based on SP4 (Hsa)
- myh7 (myosin heavy chain 7): implicated via orthology, IEA based on MYH7 (Hsa)
- dscamb (DS cell adhesion molecule b): implicated via orthology, IEA based on Dscam (Mmu)
- gstm.1 (glutathione S-transferase mu, tandem duplicate 1): implicated via orthology, IEA based on GSTM1 (Hsa)
- foxh1 (forkhead box H1): implicated via orthology, IEA based on FOXH1 (Hsa)
- lmna (lamin A): implicated via orthology, IEA based on LMNA (Hsa)
- nr2f2 (nuclear receptor subfamily 2, group F, member 2): implicated via orthology, IEA based on NR2F2 (Hsa)
- gzm3.2 (granzyme 3, tandem duplicate 2): marker via orthology, IEA based on CMA1 (Hsa)
- jag1b (jagged canonical Notch ligand 1b): implicated via orthology, IEA based on JAG1 (Hsa)
- usp42 (ubiquitin specific peptidase 42): implicated via orthology, IEA based on scny (Dme)
- rxraa (retinoid X receptor, alpha a): implicated via orthology, IEA based on Rxra (Mmu)
- adcy2a (adenylate cyclase 2a): implicated, TAS PMID:32859249
- nppb (natriuretic peptide B): marker via orthology, IEA based on NPPB (Hsa)
- col6a2 (collagen, type VI, alpha 2): implicated via orthology, IEA based on COL6A2 (Hsa)
- trip11 (thyroid hormone receptor interactor 11): implicated, TAS PMID:36459505
- rnf41 (ring finger protein 41): implicated via orthology, IEA based on RNF41 (Hsa)
- smyd4 (SET and MYND domain containing 4): implicated, IC (zf3020) PMID:30110327
- foxp1b (forkhead box P1b): implicated via orthology, IEA based on FOXP1 (Hsa)
- smyhc3 (slow myosin heavy chain 3): implicated via orthology, IEA based on MYH7 (Hsa)
- lft2 (lefty2): implicated via orthology, IEA based on LEFTY2 (Hsa)
- mybpc1 (myosin binding protein C1): implicated via orthology, IEA based on MnM (Dme)
- cacna1db (calcium voltage-gated channel subunit alpha1 Db): implicated, TAS PMID:36459505
- gstt1b (glutathione S-transferase theta 1b): implicated via orthology, IEA based on GSTT1 (Hsa)
- foxp1a (forkhead box P1a): implicated via orthology, IEA based on FOXP1 (Hsa)
- ece1 (endothelin converting enzyme 1): implicated via orthology, IEA based on ECE1 (Hsa)
- add1 (adducin 1 (alpha)): implicated via orthology, IEA based on ADD1 (Hsa)
- ube2g1b (ubiquitin-conjugating enzyme E2G 1b (UBC7 homolog, yeast)): implicated via orthology, IEA based on CDC34 (Sce)
- lft1 (lefty1): implicated via orthology, IEA based on LEFTY2 (Hsa)
- ube2al (ubiquitin conjugating enzyme E2 A, like): implicated via orthology, IEA based on Ubc6 (Dme)
- lrp2b (low density lipoprotein receptor-related protein 2b): implicated via orthology, IEA based on mgl (Dme)
- smyhc1 (slow myosin heavy chain 1): implicated via orthology, IEA based on MYH7 (Hsa)
- egr4 (early growth response 4): implicated, TAS PMID:36459505
- cdc34b (cell division cycle 34, ubiquitin conjugating enzyme b): implicated via orthology, IEA based on CDC34 (Sce)
- rad21a (RAD21 cohesin complex component a): implicated, IC PMID:26420840
- pdss2 (prenyl (decaprenyl) diphosphate synthase, subunit 2): implicated via orthology, IEA based on Pdss2 (Dme)
- vegfaa (vascular endothelial growth factor Aa): implicated via orthology, IEA based on VEGFA (Hsa)
- isl1b (ISL LIM homeobox 1b): implicated via orthology, IEA based on ISL1 (Hsa)
- gstm.2 (glutathione S-transferase mu tandem duplicate 2): implicated via orthology, IEA based on GSTM1 (Hsa)
- paxip1 (PAX interacting (with transcription-activation domain) protein 1): implicated via orthology, IEA based on Ptip (Dme)
- irx1a (iroquois homeobox 1a): implicated via orthology, IEA based on IRX1 (Hsa)
- jag1a (jagged canonical Notch ligand 1a): implicated via orthology, IEA based on JAG1 (Hsa)
- lrp2a (low density lipoprotein receptor-related protein 2a): implicated via orthology, IEA based on mgl (Dme)
- kif1aa (kinesin family member 1Aa): implicated via orthology, IEA based on Kif1a (Mmu)
- cdc34a (cell division cycle 34, ubiquitin conjugating enzyme a): implicated via orthology, IEA based on CDC34 (Sce)
- pbx3a (pre-B-cell leukemia homeobox 3a): implicated via orthology, IEA based on PBX3 (Hsa)
- tdgf1 (teratocarcinoma-derived growth factor 1): implicated via orthology, IEA based on CRIPTO (Hsa)
- wdr5 (WD repeat domain 5): implicated via orthology, IEA based on wds (Dme)
- myocd (myocardin): implicated via orthology, IEA based on Myocd (Rno)
- tbx1 (T-box transcription factor 1): implicated via orthology, IEA based on TBX1 (Hsa)
- dscama (DS cell adhesion molecule a): implicated via orthology, IEA based on Dscam (Mmu)
- pbx3b (pre-B-cell leukemia homeobox 3b): implicated via orthology, IEA based on PBX3 (Hsa)
- fabp3 (fatty acid binding protein 3, muscle and heart): implicated, IC PMID:23823803
- tab2 (TGF-beta activated kinase 1 (MAP3K7) binding protein 2): implicated via orthology, IEA based on TAB2 (Hsa)
- kmt2d (lysine methyltransferase 2D): implicated via orthology, IEA based on Lpt (Dme), trr (Dme)
- myrf (myelin regulatory factor): implicated via orthology, IEA based on MYRF (Hsa)
- plxnd1 (plexin D1): implicated via orthology, IEA based on PLXND1 (Hsa)
- naa15a (N-alpha-acetyltransferase 15, NatA auxiliary subunit a): implicated via orthology, IEA based on NAT1 (Sce)
- dnhd1 (dynein heavy chain domain 1): implicated, TAS PMID:36459505
- chd6 (chromodomain helicase DNA binding protein 6): implicated via orthology, IEA based on kis (Dme)
- axin2 (axin 2 (conductin, axil)): implicated, TAS PMID:30760879
- mybpc3 (myosin binding protein C3): implicated via orthology, IEA based on MnM (Dme)
- gata6 (GATA binding protein 6): implicated via orthology, IEA based on GATA6 (Hsa)
- nphp4 (nephronophthisis 4): implicated via orthology, IEA based on NPHP4 (Hsa)
- hcfc1a (host cell factor C1a): implicated via orthology, IEA based on Hcf (Dme)
- tktb (transketolase b): implicated via orthology, IEA based on TKT (Hsa)
- men1 (multiple endocrine neoplasia I): implicated via orthology, IEA based on Mnn1 (Dme)
- cited2 (Cbp/p300 interacting transactivator with ED-rich tail 2): implicated, TAS PMID:31378782
- dnmt3ab (DNA methyltransferase 3 alpha b): marker via orthology, IEA based on Dnmt3a (Rno)
- tll1 (tolloid-like 1): implicated via orthology, IEA based on TLL1 (Hsa)
- gstp1.1 (glutathione S-transferase pi 1.1): implicated via orthology, IEA based on GSTP1 (Hsa)
- plcb2 (phospholipase C, beta 2): implicated, TAS PMID:32859249
- dnmt3bb.1 (DNA methyltransferase 3 beta, tandem duplicate b.1): marker via orthology, IEA based on Dnmt3b (Rno)
- rbbp5 (retinoblastoma binding protein 5): implicated via orthology, IEA based on Rbbp5 (Dme)
- vegfab (vascular endothelial growth factor Ab): implicated via orthology, IEA based on VEGFA (Hsa)
- chd8 (chromodomain helicase DNA binding protein 8): implicated via orthology, IEA based on kis (Dme)
- gata5 (GATA binding protein 5): implicated via orthology, IEA based on GATA5 (Hsa)
- itpr1b (inositol 1,4,5-trisphosphate receptor, type 1b): implicated, TAS PMID:32859249
- mybpc2b (myosin binding protein Cb): implicated via orthology, IEA based on MnM (Dme)
- hcfc1b (host cell factor C1b): implicated via orthology, IEA based on Hcf (Dme)
- rnf20 (ring finger protein 20, E3 ubiquitin protein ligase): implicated via orthology, IEA based on Bre1 (Dme)
- gnptab (N-acetylglucosamine-1-phosphate transferase subunits alpha and beta): implicated, TAS (ga2) PMID:33055423; TAS (ga3) PMID:33055423
- gstt1a (glutathione S-transferase theta 1a): implicated via orthology, IEA based on GSTT1 (Hsa)
- sap130b (Sin3A associated protein 130b): implicated via orthology, IEA based on Sap130 (Mmu)
- myh7l (myosin heavy chain 7-like): implicated via orthology, IEA based on MYH7 (Hsa)
- rfc1 (replication factor C (activator 1) 1): implicated via orthology, IEA based on RFC1 (Hsa)
- gata4 (GATA binding protein 4): implicated via orthology, IEA based on GATA4 (Hsa) | marker via orthology, IEA based on Gata4 (Rno)
- rps24 (ribosomal protein S24): implicated via orthology, IEA based on RpS24 (Dme)
- apoltp (apolipoprotein lipid transfer particle homolog): implicated via orthology, IEA based on apolpp (Dme)
- dnmt1 (DNA methyltransferase 1): marker via orthology, IEA based on Dnmt1 (Rno)
- smyhc2 (slow myosin heavy chain 2): implicated via orthology, IEA based on MYH7 (Hsa)
- ube2r2 (ubiquitin-conjugating enzyme E2R 2): implicated via orthology, IEA based on CDC34 (Sce)
- nfatc1 (nuclear factor of activated T cells 1): implicated via orthology, IEA based on NFATC1 (Hsa)
- prkd1 (protein kinase D1): implicated via orthology, IEA based on PRKD1 (Hsa)
- nono (non-POU domain containing, octamer-binding): implicated via orthology, IEA based on NONO (Hsa)
- tbx2b (T-box transcription factor 2b): implicated, TAS (dby3) PMID:41392312 | implicated via orthology, IEA based on TBX2 (Hsa)
- mthfr (methylenetetrahydrofolate reductase (NAD(P)H)): implicated via orthology, IEA based on MTHFR (Hsa)
- wdr82 (WD repeat domain 82): implicated via orthology, IEA based on Wdr82 (Dme)
- dnmt3aa (DNA methyltransferase 3 alpha a): marker via orthology, IEA based on Dnmt3a (Rno)
- mkks (MKKS centrosomal shuttling protein): implicated via orthology, IEA based on MKKS (Hsa)
- wt1a (WT1 transcription factor a): implicated via orthology, IEA based on WT1 (Hsa)
- tbx2a (T-box transcription factor 2a): implicated, TAS (dby2) PMID:41392312 | implicated via orthology, IEA based on TBX2 (Hsa)
- foxj1a (forkhead box J1a): implicated via orthology, IEA based on Foxj1 (Mmu)
- ube2g1a (ubiquitin-conjugating enzyme E2G 1a (UBC7 homolog, yeast)): implicated via orthology, IEA based on CDC34 (Sce)
- kmt2ba (lysine methyltransferase 2Ba): implicated via orthology, IEA based on trx (Dme)
- wt1b (WT1 transcription factor b): implicated via orthology, IEA based on WT1 (Hsa)
- gstp1.2 (glutathione S-transferase pi 1.2): implicated via orthology, IEA based on GSTP1 (Hsa)
- hspg2 (heparan sulfate proteoglycan 2): implicated via orthology, IEA based on trol (Dme)
- isl1a (ISL LIM homeobox 1a): implicated via orthology, IEA based on ISL1 (Hsa)
- smad2 (SMAD family member 2): implicated via orthology, IEA based on SMAD2 (Hsa)
- ube2b (ubiquitin-conjugating enzyme E2B (RAD6 homolog)): implicated via orthology, IEA based on Ubc6 (Dme)
- igfn1.3 (immunoglobulin like and fibronectin type III domain containing 1, tandem duplicate 3): implicated via orthology, IEA based on MnM (Dme)
- notch1a (notch receptor 1a): implicated via orthology, IEA based on NOTCH1 (Hsa)
- rbfox2 (RNA binding fox-1 homolog 2): implicated via orthology, IEA based on RBFOX2 (Hsa)

Disease: congenital heart disease
A physical disorder that is characterized by problems with the heart's structure that are present at birth.
Identifier: DOID:1682
Synonyms: congenital anomaly of cardiovascular system; congenital anomaly of heart; CONGENITAL HEART ANOMALIES; congenital heart defect; congenital heart defects; Heart Abnormalities
Parent terms: is a physical disorder; is a heart disease; is a Cardiovascular Abnormalities; is a Developmental Disease
Child terms with annotated genes: arrhythmogenic right ventricular cardiomyopathy (27); Barth syndrome (4); visceral heterotaxy (47); hydrolethalus syndrome (2); coarctation of the aorta (2); cardiofaciocutaneous syndrome (5); Simpson-Golabi-Behmel syndrome type 1 (1); Ohdo syndrome (2); Holt-Oram syndrome (3); 3MC syndrome 3 (1); dextro-looped transposition of the great arteries (8); craniofaciocardiohepatic syndrome (1); Li-Takada-Miyake syndrome (2); tricuspid atresia (2); aortic valve disease 1 (4); Larsen-like syndrome B3GAT3 type (1); Kleefstra syndrome (6); aortic valve disease 3 (1); McKusick-Kaufman syndrome (1); congenital heart defects, hamartomas of tongue, and polysyndactyly (1); cleft palate, cardiac defects, and intellectual disability (2); pancreatic hypoplasia-diabetes-congenital heart disease syndrome (1); X-linked cardiac valvular dysplasia (1); TARP syndrome (1); Frank-Ter Haar syndrome (1); Aarskog syndrome (4); CHIME syndrome (1); congenital heart defects, dysmorphic facial features, and intellectual developmental disorder (1); patent ductus arteriosus (16); Ebstein anomaly (2); Noonan syndrome with multiple lentigines (6); Marfan syndrome (35); VACTERL association (10); heart septal defect (82); long QT syndrome (37); Noonan syndrome (34); Turner syndrome (4); Wolff-Parkinson-White syndrome (12); scimitar syndrome (2); Isolated Noncompaction of the Ventricular Myocardium (23); 22q11 Deletion Syndrome (44); Congenital Heart Defects, X-Linked (1); Cardiac Valvular Dysplasia (6); Congenital Heart Defects, Multiple Types (2); Alagille syndrome (3); dextrocardia (23); hypoplastic left heart syndrome (17)
